# cellular oxidant detoxification

Organism: Candida parapsilosis CDC317
Source: Gene Ontology annotations
Aspect: biological process
Evidence codes: IEA electronic annotation

Any process carried out at the cellular level that reduces or removes the toxicity superoxide radicals or hydrogen peroxide.

Genes annotated directly (1):
- PRX1 (thioredoxin peroxidase): acts upstream of or within, IEA

Further genes annotated to more specific terms (6):
- CPAR2_404840 (peroxiredoxin)
- TRR1 (thioredoxin-disulfide reductase)
- CPAR2_207780 (catalase)
- CCS1 (copper chaperone)
- SOD2 (superoxide dismutase)
- CPAR2_603150 (glutathione peroxidase)

Identifier: GO:0098869
Parent terms: is a cellular detoxification
Child terms with annotated genes: removal of superoxide radicals (3); cellular detoxification of hydrogen peroxide (3)
